protein transmembrane transport (GO:0071806)
Mus musculus, miEAA, GO Annotations indirect mature

microRNAs (26):
- mmu-miR-686
- mmu-miR-677-5p
- mmu-miR-181a-5p
- mmu-miR-17-5p
- mmu-miR-758-3p
- mmu-miR-1933-3p
- mmu-miR-362-5p
- mmu-miR-324-3p
- mmu-miR-129-5p
- mmu-miR-144-3p
- mmu-miR-10a-5p
- mmu-miR-10b-5p
- mmu-miR-504-5p
- mmu-miR-9-5p
- mmu-miR-340-5p
- mmu-miR-706
- mmu-miR-26a-5p
- mmu-miR-15a-5p
- mmu-miR-33-5p
- mmu-miR-33-3p
- mmu-miR-669e-5p
- mmu-miR-431-5p
- mmu-miR-223-3p
- mmu-miR-3074-2-3p
- mmu-miR-425-5p
- mmu-miR-301b-3p
